Relations of Homo sapiens GCNT3 in MSigDB transcription factor motif sets, through Pathway Commons

GCNT3 has its expression controlled by ETS1; ETS2; MYOD1; NR3C1; TCF3.